# cortical layer II

Organism: Mus musculus
Source: Alliance of Genome Resources curated wild-type expression
Aspect: anatomical structure

Genes expressed here (300):
- Plppr1: (TS27, RNA in situ) PMID:16144631; (TS28, RNA in situ) PMID:16144631
- Kcnh6: (TS28, RNA in situ) PMID:14643686
- Trappc9: (TS28, RNA in situ) PMID:20004763
- Cdh8: (TS27, RNA in situ) PMID:12196586; (TS27, RNA in situ) PMID:22102170; 1 more
- Cntn6: (TS28, RNA in situ) PMID:10717476; (TS27, RNA in situ) PMID:10717476
- Gpr155: (TS28, RNA in situ) PMID:20537985
- Rcan1: (TS28, RNA in situ) PMID:11231093
- Unc5d: (TS27, RNA in situ) PMID:21673655; (TS28, RNA in situ) PMID:23457482; 3 more
- Dixdc1 (DIX domain containing 1): (TS28, RNA in situ) PMID:15857680
- Pafah1b1: (TS28, RNA in situ) PMID:22522921; (TS28, RNA in situ) PMID:11231056
- Pou2f2: (TS28, RNA in situ) PMID:1550677
- Elmo1: (TS28, RNA in situ) PMID:31521773
- Sema4f: (TS28, RNA in situ) PMID:21945643
- Dscaml1: (TS27, RNA in situ) PMID:12051741; (TS28, RNA in situ) PMID:12051741
- Cnr1: (TS28, RNA in situ) PMID:18973587
- Map2: (TS28, immunohistochemistry) PMID:38227057
- Cdkl5: (TS28, RNA in situ) PMID:15917271
- Kcnk9: (TS27, RNA in situ) PMID:23236211
- Unc5c: (TS28, RNA in situ) PMID:23457482
- Bsg: (TS28, RNA in situ) PMID:9572580
- Pmm1: (TS28, immunohistochemistry) PMID:16115222
- Rnf7: (TS28, immunohistochemistry) PMID:30269386; (TS28, knock-in reporter) PMID:30269386; 1 more
- Emx1: (TS27, immunohistochemistry) PMID:8843394; (TS28, immunohistochemistry) PMID:8843394
- Msi2: (TS28, immunohistochemistry) PMID:11588182
- Rtn4rl2: (TS28, RNA in situ) PMID:14664809
- Pip4k2a (phosphatidylinositol-5-phosphate 4-kinase, type II, alpha): (TS28, RNA in situ) PMID:15018809
- Snx12: (TS28, immunohistochemistry) PMID:22109349; (TS28, RNA in situ) PMID:22109349
- Pak2: (TS28, immunohistochemistry) PMID:19819308
- Tnmd: (TS28, RNA in situ) PMID:11357195
- Ccnd1: (TS28, immunohistochemistry) PMID:16627858
- Cbln2 (cerebellin 2 precursor protein): (TS28, RNA in situ) PMID:16930405
- Tafa1: (TS28, knock-in reporter) PMID:32123192
- Arf3: (TS28, immunohistochemistry) PMID:38227057
- Prkn: (TS28, immunohistochemistry) PMID:11675120
- Gadd45a: (TS28, RNA in situ) PMID:25450958
- Cdh20: (TS28, RNA in situ) PMID:22102170; (TS27, RNA in situ) PMID:22102170
- Nr2f2 (nuclear receptor subfamily 2, group F, member 2): (TS28, immunohistochemistry) PMID:22791192
- Slc1a2: (TS28, RNA in situ) PMID:8601800; (TS27, RNA in situ) PMID:8601800
- Dab2ip: (TS28, knock-in reporter) PMID:25721469; (TS27, knock-in reporter) PMID:25721469
- Nr6a1: (TS28, knock-in reporter) PMID:19164181
- Pou3f3: (TS28, immunohistochemistry) PMID:8543156; (TS27, RNA in situ) PMID:25556833; 1 more
- Cdh11: (TS28, RNA in situ) PMID:22102170; (TS27, RNA in situ) PMID:22102170
- Apc2: (TS28, RNA in situ) PMID:15018807
- Disc1: (TS27, RNA in situ) PMID:14960334; (TS28, immunohistochemistry) PMID:15381924
- Adcy2: (TS28, RNA in situ) PMID:16615126
- Bace1: (TS28, RNA in situ) PMID:11032903
- Pip5k1b: (TS28, RNA in situ) PMID:15018809
- Dkk3: (TS27, RNA in situ) PMID:15527894
- Lrrk2: (TS27, RNA in situ) PMID:20403420
- Farp2: (TS28, RNA in situ) PMID:12935915
- Sfrp1: (TS27, immunohistochemistry) PMID:35210419
- Pikfyve: (TS28, RNA in situ) PMID:15018809
- Negr1: (TS28, RNA in situ) PMID:34599206
- Ephb1: (TS28, RNA in situ) PMID:7609620
- Cdh18: (TS27, RNA in situ) PMID:22102170; (TS28, RNA in situ) PMID:22102170
- Tbr1 (T-box brain transcription factor 1): (TS27, immunohistochemistry) PMID:18448089; (TS28, RNA in situ) PMID:7619531; 1 more
- Ptprg: (TS28, knock-in reporter) PMID:16782895
- Sh3gl3: (TS28, RNA in situ) PMID:10816441
- Slc17a5: (TS28, immunohistochemistry) PMID:16023578
- Tenm1: (TS28, RNA in situ) PMID:16919471
- Pcdhb16: (TS28, immunohistochemistry) PMID:18279309
- Cadps: (TS28, immunohistochemistry) PMID:16506193
- Ccm2: (TS28, RNA in situ) PMID:16455310
- Cilk1: (TS28, immunohistochemistry) PMID:29539279
- Pcdh1: (TS28, RNA in situ) PMID:18729229
- Pou3f1: (TS28, RNA in situ) PMID:15229646; (TS28, immunohistochemistry) PMID:8543156; 1 more
- Mid1: (TS27, RNA in situ) PMID:24194544; (TS28, RNA in situ) PMID:24194544
- Aif1: (TS28, immunohistochemistry) PMID:21085684
- Ctnnd2: (TS28, RNA in situ) PMID:10753311
- Neto1: (TS28, RNA in situ) PMID:15464227
- Svet1: (TS28, RNA in situ) PMID:21673655; (TS28, RNA in situ) PMID:11493521; 2 more
- Pip5k1c: (TS28, RNA in situ) PMID:15018809
- Calb1: (TS28, immunohistochemistry) PMID:28924206; (TS28, immunohistochemistry) PMID:11588182; 1 more
- Slc30a3: (TS28, RNA in situ) PMID:12401442
- Clca3a1: (TS28, RNA in situ) PMID:19210762
- Atxn3: (TS28, immunohistochemistry) PMID:15233999
- Slc6a4: (TS28, immunohistochemistry) PMID:19625505
- Prnp: (TS27, RNA in situ) PMID:20394048; (TS28, RNA in situ) PMID:20394048
- Prex1: (TS28, RNA in situ) PMID:15858067
- Pld4: (TS28, RNA in situ) PMID:21085684
- Mdga1 (MAM domain containing glycosylphosphatidylinositol anchor 1): (TS28, knock-in reporter) PMID:21104742; (TS28, RNA in situ) PMID:16641224; 1 more
- Gpr85: (TS28, RNA in situ) PMID:15018813
- Pou3f2: (TS27, immunohistochemistry) PMID:22892427; (TS27, immunohistochemistry) PMID:20798045; 5 more
- Opcml: (TS28, RNA in situ) PMID:34599206
- Myt1l: (TS28, RNA in situ) PMID:9130664
- Shisa6: (TS27, RNA in situ) PMID:25556833
- Cdh9: (TS28, RNA in situ) PMID:22102170; (TS27, RNA in situ) PMID:22102170
- Slitrk1: (TS28, RNA in situ) PMID:19924824
- Ptprz1: (TS28, knock-in reporter) PMID:9655611
- Pak1: (TS28, immunohistochemistry) PMID:19819308
- Arhgdia: (TS28, RNA in situ) PMID:16054116
- Rgmb (repulsive guidance molecule family member B): (TS28, RNA in situ) PMID:23457482; (TS28, RNA in situ) PMID:15053976
- Prickle1: (TS28, knock-in reporter) PMID:23420014
- Nr3c2: (TS28, immunohistochemistry) PMID:11338179
- Nfia: (TS27, immunohistochemistry) PMID:18335562; (TS28, immunohistochemistry) PMID:18335562
- Ephb6: (TS28, RNA in situ) PMID:37149633
- Fbxo41: (TS28, knock-in reporter) PMID:26063905
- Wfs1: (TS28, RNA in situ) PMID:24694561
- Sorcs3: (TS27, RNA in situ) PMID:24715575
- Kcnip2: (TS28, RNA in situ) PMID:16112838
- Ankrd6: (TS28, RNA in situ) PMID:12203740
- Rtl1: (TS27, RNA in situ) PMID:23195472
- Tle1: (TS27, RNA in situ) PMID:11859196
- Sh3gl1: (TS28, RNA in situ) PMID:10816441
- Ppp1r9b: (TS28, RNA in situ) PMID:14550532
- Gad1: (TS28, knock-in reporter) PMID:19037081; (TS28, immunohistochemistry) PMID:18647754
- Pmm2: (TS28, immunohistochemistry) PMID:16115222
- Fkbp15: (TS28, RNA in situ) PMID:16756961
- Atp8a1: (TS28, RNA in situ) PMID:11015572
- Pip5k1a: (TS28, RNA in situ) PMID:15018809
- Adcy8: (TS28, RNA in situ) PMID:16615126; (TS28, RNA in situ) PMID:15844169
- Zbtb18: (TS28, RNA in situ) PMID:17447250
- Podxl: (TS28, RNA in situ) PMID:15661640
- Srgap3: (TS27, RNA in situ) PMID:19137586; (TS28, RNA in situ) PMID:19137586
- Crbn: (TS28, immunohistochemistry) PMID:20131966
- Pafah1b3: (TS28, RNA in situ) PMID:22522921
- Tuba8 (tubulin, alpha 8): (TS27, RNA in situ) PMID:20466094; (TS28, RNA in situ) PMID:19896110
- Adcy9: (TS28, RNA in situ) PMID:16615126
- Dlg1: (TS28, RNA in situ) PMID:18618587
- Sox11: (TS28, immunohistochemistry) PMID:27225767; (TS27, immunohistochemistry) PMID:27225767
- Egln1: (TS28, RNA in situ) PMID:26972007
- Dclk3: (TS27, RNA in situ) PMID:25556833
- Meg3: (TS28, RNA in situ) PMID:16356785; (TS27, RNA in situ) PMID:16356785
- Extl3: (TS28, RNA in situ) PMID:15246697
- Stx12: (TS28, immunohistochemistry) PMID:12172780
- Lmo4: (TS28, RNA in situ) PMID:10512198
- Pantr1: (TS28, knock-in reporter) PMID:26034286
- Macrod2: (TS28, immunohistochemistry) PMID:30227424; (TS27, immunohistochemistry) PMID:30227424
- Iglon5: (TS28, RNA in situ) PMID:34599206
- Atxn7: (TS28, immunohistochemistry) PMID:12039035
- Tra2b (transformer 2 beta): (TS27, immunohistochemistry) PMID:23818142
- Adcy5: (TS28, RNA in situ) PMID:16615126
- Trerf1: (TS28, RNA in situ) PMID:12556907
- Nme1: (TS27, RNA in situ) PMID:17033939; (TS28, RNA in situ) PMID:17033939
- Gjc2: (TS28, RNA in situ) PMID:11160382
- Fez1 (fasciculation and elongation protein zeta 1): (TS28, immunohistochemistry) PMID:18647754
- Snx3: (TS28, RNA in situ) PMID:20817026
- Sh3gl2: (TS28, RNA in situ) PMID:10816441
- Foxp1: (TS28, immunohistochemistry) PMID:12687690
- Sobp: (TS27, RNA in situ) PMID:21035105; (TS28, RNA in situ) PMID:21035105
- Unc5a: (TS28, RNA in situ) PMID:23457482
- Pip4k2c (phosphatidylinositol-5-phosphate 4-kinase, type II, gamma): (TS28, RNA in situ) PMID:15018809
- Cdh10: (TS27, RNA in situ) PMID:22102170; (TS28, RNA in situ) PMID:22102170
- Fmn2: (TS27, RNA in situ) PMID:10781961
- Mir124a-3: (TS28, RNA in situ) PMID:19883498
- Hapln4: (TS28, RNA in situ) PMID:14550776
- Lrrtm4: (TS28, RNA in situ) PMID:12676565
- Mapk4: (TS28, RNA in situ) PMID:20956558
- Nav1: (TS28, RNA in situ) PMID:15797708
- Hs3st1: (TS28, RNA in situ) PMID:15944372
- Tle3: (TS27, RNA in situ) PMID:11859196
- Kcnip1 (Kv channel-interacting protein 1): (TS28, RNA in situ) PMID:16112838
- Ntm: (TS28, RNA in situ) PMID:34599206
- Tlcd4: (TS28, knock-in reporter) PMID:42087192
- App: (TS28, RNA in situ) PMID:11032903
- Cep295nl: (TS28, RNA in situ) PMID:16985004
- Pdcd10: (TS28, RNA in situ) PMID:16455310
- Fut9: (TS28, immunohistochemistry) PMID:12626397
- Npas2: (TS28, RNA in situ) PMID:9012850
- Prdm8: (TS28, RNA in situ) PMID:19050759
- Nkx3-1: (TS28, RNA in situ) PMID:10415359
- Gadd45g: (TS28, RNA in situ) PMID:25450958; (TS27, RNA in situ) PMID:25450958
- Wac: (TS28, immunohistochemistry) PMID:37402055
- Npy1r (neuropeptide Y receptor Y1): (TS28, RNA in situ) PMID:9722158
- Slc1a3: (TS28, RNA in situ) PMID:8601800; (TS27, RNA in situ) PMID:8601800
- Cdh12: (TS27, RNA in situ) PMID:20723620; (TS27, RNA in situ) PMID:22102170; 2 more
- Manf: (TS28, RNA in situ) PMID:18718866; (TS28, immunohistochemistry) PMID:18718866
- Plxna1: (TS28, RNA in situ) PMID:11241833
- Nsdhl: (TS28, immunohistochemistry) PMID:21129721
- Mir124a-1: (TS28, RNA in situ) PMID:19883498
- Mecp2: (TS28, RNA in situ) PMID:15917271; (TS28, RNA in situ) PMID:15780747
- Srgap1: (TS27, RNA in situ) PMID:19137586; (TS28, RNA in situ) PMID:19137586
- Map2k4: (TS28, RNA in situ) PMID:10095085
- Tnk2 (tyrosine kinase, non-receptor, 2): (TS27, RNA in situ) PMID:16750431; (TS28, immunohistochemistry) PMID:16052498; 2 more
- Tenm2: (TS27, RNA in situ) PMID:16919471; (TS28, RNA in situ) PMID:16919471
- Gnai1: (TS28, RNA in situ) PMID:33025585; (TS28, immunohistochemistry) PMID:33025585
- Tlr7: (TS28, immunohistochemistry) PMID:22666391
- Hs3st2: (TS28, RNA in situ) PMID:15944372
- Scrt1: (TS28, RNA in situ) PMID:16773660
- Lsamp: (TS28, RNA in situ) PMID:34599206
- Sirt1: (TS28, immunohistochemistry) PMID:34473715
- Krit1: (TS28, RNA in situ) PMID:16455310
- Socs2: (TS28, RNA in situ) PMID:10867663; (TS27, RNA in situ) PMID:10867663
- Rtn4rl1: (TS28, RNA in situ) PMID:14664809
- Kcnip3: (TS28, RNA in situ) PMID:16112838; (TS28, RNA in situ) PMID:11161465
- Slc29a4: (TS28, RNA in situ) PMID:17408864; (TS28, immunohistochemistry) PMID:17408864
- Srgap2: (TS27, RNA in situ) PMID:19137586; (TS28, RNA in situ) PMID:19137586
- Enah: (TS28, knock-in reporter) PMID:10069337
- Akirin1: (TS27, RNA in situ) PMID:25556833
- Cables1: (TS28, immunohistochemistry) PMID:10896159
- Bhlhe22: (TS28, immunohistochemistry) PMID:29379878; (TS28, immunohistochemistry) PMID:23144223; 1 more
- Epha4: (TS27, RNA in situ) PMID:11859196; (TS28, RNA in situ) PMID:7609620
- 4933409K07Rik: (TS28, RNA in situ) PMID:16901643
- Cul5: (TS28, knock-in reporter) PMID:30269386; (TS28, immunohistochemistry) PMID:30269386; 1 more
- Pogz: (TS28, immunohistochemistry) PMID:31430754; (TS27, immunohistochemistry) PMID:31430754
- Nek7: (TS28, RNA in situ) PMID:11744387
- Cdh19: (TS27, RNA in situ) PMID:22102170; (TS28, RNA in situ) PMID:22102170
- Arhgdig: (TS28, RNA in situ) PMID:16054116
- Cdh24 (cadherin-like 24): (TS28, RNA in situ) PMID:22102170; (TS27, RNA in situ) PMID:22102170
- Ncan (neurocan): (TS28, RNA in situ) PMID:21353194
- Adcy3: (TS28, RNA in situ) PMID:16615126
- Lpar4: (TS28, immunohistochemistry) PMID:41411209
- Arf1: (TS28, immunohistochemistry) PMID:38227057
- Dner: (TS28, immunohistochemistry) PMID:11950833
- Calb2: (TS28, immunohistochemistry) PMID:19037081; (TS28, immunohistochemistry) PMID:16807322
- Clcn3 (chloride channel, voltage-sensitive 3): (TS28, RNA in situ) PMID:7665160
- Hip1r: (TS28, RNA in situ) PMID:24712472
- Fstl1: (TS28, RNA in situ) PMID:19595790
- Rgma: (TS28, RNA in situ) PMID:15053976; (TS28, RNA in situ) PMID:23457482; 1 more
- Pip4k2b: (TS28, RNA in situ) PMID:15018809
- Satb2: (TS27, immunohistochemistry) PMID:22892427; (TS27, immunohistochemistry) PMID:38697111; 1 more
- Lingo1: (TS28, immunohistochemistry) PMID:18186492
- Arhgap8: (TS28, immunohistochemistry) PMID:41862576
- Epha5: (TS28, knock-in reporter) PMID:19326470; (TS27, knock-in reporter) PMID:19326470
- Ptgs2os2: (TS28, knock-in reporter) PMID:26034286
- Ppp2r5b: (TS28, RNA in situ) PMID:15095873
- Neo1: (TS28, RNA in situ) PMID:23457482; (TS28, immunohistochemistry) PMID:23457482
- Nav2: (TS28, RNA in situ) PMID:32081718
- Septin5: (TS28, immunohistochemistry) PMID:14614146
- Rbfox3: (TS28, immunohistochemistry) PMID:15238450; (TS28, immunohistochemistry) PMID:24051375; 3 more
- Adk: (TS27, immunohistochemistry) PMID:33863781
- Rfng: (TS28, RNA in situ) PMID:15226823
- Ndel1: (TS28, RNA in situ) PMID:11231056
- Wnt7b: (TS28, RNA in situ) PMID:15226823
- Cck: (TS27, immunohistochemistry) PMID:10920050
- Shank3: (TS28, knock-in reporter) PMID:25852484
- Ncam1: (TS28, immunohistochemistry) PMID:1723996; (TS27, immunohistochemistry) PMID:1723996
- Bcat1: (TS27, RNA in situ) PMID:17150414; (TS28, RNA in situ) PMID:17150414
- Neto2: (TS28, RNA in situ) PMID:15464227
- Tenm3: (TS28, RNA in situ) PMID:16919471
- Mapk8ip3: (TS28, RNA in situ) PMID:11274738
- Kcnip4: (TS28, RNA in situ) PMID:16112838
- Gfap: (TS28, immunohistochemistry) PMID:21085684
- Inka2: (TS28, RNA in situ) PMID:26292052
- Cntnap5b: (TS28, RNA in situ) PMID:18949514
- Camk2d: (TS28, RNA in situ) PMID:23401504
- Sorl1: (TS28, RNA in situ) PMID:9726247
- Timp2: (TS28, RNA in situ) PMID:9285822
- Kit: (TS28, RNA in situ) PMID:1811937
- Gadd45b: (TS28, RNA in situ) PMID:25450958; (TS27, RNA in situ) PMID:25450958
- Adcy1: (TS28, RNA in situ) PMID:16615126; (TS28, RNA in situ) PMID:15844169
- Bcl11b: (TS28, immunohistochemistry) PMID:23144223; (TS27, immunohistochemistry) PMID:35604347
- Wdr45: (TS28, immunohistochemistry) PMID:34799629
- Pak3 (p21 (RAC1) activated kinase 3): (TS28, immunohistochemistry) PMID:19819308
- Chd2: (TS28, RNA in situ) PMID:30277262
- Galnt17: (TS28, RNA in situ) PMID:7808217
- Adcy6: (TS28, RNA in situ) PMID:16615126
- Lrrtm1: (TS28, RNA in situ) PMID:12676565
- Prss12: (TS28, RNA in situ) PMID:10095086
- Hs6st3: (TS28, RNA in situ) PMID:15944372
- Adam10: (TS28, RNA in situ) PMID:11032903
- Cyp46a1: (TS28, immunohistochemistry) PMID:18241055
- Ulk4 (unc-51-like kinase 4): (TS28, immunohistochemistry) PMID:24284070
- Lncenc1: (TS28, knock-in reporter) PMID:26034286
- Chd7: (TS28, RNA in situ) PMID:30277262
- Prune1: (TS28, RNA in situ) PMID:17033939; (TS28, immunohistochemistry) PMID:17033939; 1 more
- Mir124a-2: (TS28, RNA in situ) PMID:19883498
- Tspyl2: (TS28, immunohistochemistry) PMID:16374801
- Cdk5: (TS28, immunohistochemistry) PMID:20863901
- Ttc3: (TS28, RNA in situ) PMID:10473140
- Lrrtm3: (TS28, RNA in situ) PMID:12676565
- Ccne1 (cyclin E1): (TS28, RNA in situ) PMID:20863901; (TS28, immunohistochemistry) PMID:20863901
- Chd8: (TS28, RNA in situ) PMID:30277262
- Ndst1: (TS28, RNA in situ) PMID:15944372
- Septin1: (TS28, immunohistochemistry) PMID:32146512
- Ppt1: (TS28, RNA in situ) PMID:10611498; (TS28, immunohistochemistry) PMID:10611498
- Rtn4r: (TS28, RNA in situ) PMID:14664809
- Arf2: (TS28, immunohistochemistry) PMID:38227057
- Abca8a: (TS28, RNA in situ) PMID:21862448
- Cdh22: (TS28, RNA in situ) PMID:20723620; (TS28, RNA in situ) PMID:22102170; 2 more
- Efnb2: (TS28, RNA in situ) PMID:37149633
- Ptprd: (TS28, immunohistochemistry) PMID:27026654
- Cdh7: (TS27, RNA in situ) PMID:22102170; (TS28, RNA in situ) PMID:22102170
- Sst: (TS28, immunohistochemistry) PMID:34838304
- Anxa7: (TS28, immunohistochemistry) PMID:15819996
- Mirlet7d (microRNA let7d): (TS27, RNA in situ) PMID:31653921
- Kirrel3: (TS27, RNA in situ) PMID:15908127; (TS28, RNA in situ) PMID:15908127
- Pvalb: (TS28, immunohistochemistry) PMID:29184203; (TS28, immunohistochemistry) PMID:34838304; 4 more
- Arx: (TS28, immunohistochemistry) PMID:12379852; (TS28, immunohistochemistry) PMID:14992814
- Mir344c: (TS27, RNA in situ) PMID:27034842
- Igfbp5: (TS28, RNA in situ) PMID:23401504
- Nalcn: (TS28, RNA in situ) PMID:17448995
- Id2: (TS27, RNA in situ) PMID:7619531; (TS28, RNA in situ) PMID:15229646; 1 more
- Bcl11a: (TS28, immunohistochemistry) PMID:25972180; (TS28, RNA in situ) PMID:15465497; 1 more
- Cdh6: (TS28, RNA in situ) PMID:22102170; (TS27, RNA in situ) PMID:22102170
- Plp1 (proteolipid protein (myelin) 1): (TS28, immunohistochemistry) PMID:12966208
- Kitl: (TS28, RNA in situ) PMID:1811937
- Tenm4: (TS28, RNA in situ) PMID:16919471
- Arc: (TS28, RNA in situ) PMID:25450958; (TS27, RNA in situ) PMID:25450958
- Wnk2: (TS28, RNA in situ) PMID:21733846
- Cux2: (TS28, RNA in situ) PMID:15452856; (TS28, RNA in situ) PMID:21104742; 6 more
- Tmem50b: (TS28, RNA in situ) PMID:18541381
- Atp9b: (TS28, RNA in situ) PMID:11015572
- Slitrk3 (SLIT and NTRK-like family, member 3): (TS28, RNA in situ) PMID:19924824
- Slitrk5: (TS28, RNA in situ) PMID:19924824
- Elmo2: (TS28, RNA in situ) PMID:31521773
- Robo1 (roundabout guidance receptor 1): (TS27, RNA in situ) PMID:22661412; (TS28, RNA in situ) PMID:22661412
- Cux1: (TS27, immunohistochemistry) PMID:24781755; (TS27, immunohistochemistry) PMID:20798045; 23 more
- Sox2: (TS27, immunohistochemistry) PMID:35210419
- Elmo3: (TS28, RNA in situ) PMID:31521773

Identifier: EMAPA:35256
Parent terms: part of neocortex layer
